# KLF9 (KLF transcription factor 9)

Organism: Homo sapiens
Source: ChEA3 tissue library, liver
Content: genes co-expressed with the factor in samples of this tissue

Co-expressed genes (300):
ZFAND5, ASPN, OGN, IBSP, HECA, MEPE, DMP1, ISM1, KLF10, FOXO1, CLEC4GP1, KLKP1, CDRT15P2, TMSB4XP8, FERMT2, SLC19A2, SMARCA2, MPDZ, ANKH, CREBL2, PCSK2, C9orf72, PGM5, N4BP2L1, PLPP3,
CACNA1I, SYNPO2, NADK2, ROBO3, BNIP3P41, OR7E154P, KLF11, GAPDHP48, GYS2, ECM2, RP11-124G5.2, KRTAP6-2, EPB41L4B, MAP3K2, RP11-627D16.2, AC000041.10, PLSCR4, CTD-2367A17.1, RP11-304F15.5, F13B, MTND4P20, LAMP5, HBP1, FAM110C, SPRR2C,
DEPP1, ABCA8, SLC25A27, UBTFL8, GEM, ARHGEF26, SPOCK3, LORICRIN, CNOT6L, JAM2, SPRR2D, SLC22A10, C1QTNF7, AC072052.7, SULT2A1, LPIN2, FBXO3, ABCA9, PDLIM5, FMO5, DCUN1D4, EDNRB, COL11A2, LIPI, PANK1,
KLK2, RANBP3L, SOCS6, PTX4, SRD5A1, SLC2A2, ERCC5, ADGRF5, SALL1, RNF152, PCDHB15, ASPA, MASP1, DMGDH, CCNQP3, AASS, RP11-973N13.5, SCML1, DEPDC7, PAH, PANX3, KANK1, TAPT1, MBL2, CIMIP2B,
RP11-375A20.1, AADAC, DCHS2, AC016727.3, IL1R1, PHF10, FMO3, AHR, MAT1A, SOCS2, ALDOB, CLPX, F9, C6, SEC24B, KLF12, PPTC7, ADH1B, TCIM, TMT1A, ZCCHC2, SLCO1B1, ALDH5A1, ELN, PJVK,
DPYD, HAO1, MMUT, ENPEP, SEPSECS, FEM1C, PCK1, CCDC3, NR3C2, PDK4, SOST, LEPR, OTC, RP11-458I4.2, BCO2, ST3GAL6, ACOX1, RPSAP72, PABIR1, FNIP2, LARP4, BRINP1, CHSY1, TBCEL, SLC38A4,
SMAD6, ALX4, C1S, PDE7B, CYP2C9, DBT, APOLD1, RP11-216M21.4, HLF, PLPP1, G6PC1, TRIB1, RCAN1, TXLNB, FGL2, SLC25A15, SUCLG2, EPHA3, TLCD4, ITGA1, DUSP16, PBLD, PIK3R1, ACSL1, KLHL15,
FIBIN, SYBU, SPRY1, ABCA6, CPEB3, CDC37L1, IMPA1, RP11-330M2.3, MYO1B, AFM, MRC1, HSD17B13, ADH6, CTSO, CXCL12, KLHL2, CYP3A43, HS3ST3B1, XDH, MAN1C1, ATOSA, RIPPLY2, CYP4F34P, PPM1A, PPP3R1,
AQP9, PI4K2B, CYP39A1, RHOB, GPAT3, EHHADH, LURAP1L, CYP4F3, TAB2, MTHFD1, ACADM, ALAS1, FAM8A1, SNED1, AKR1C6P, BCL2L2, RAPH1, CELF3, RETREG1, GNE, ETS2, UTS2B, BHMT2, KMO, GABPA,
SNIP1, CYP2B6, CTNNA2, ADH5, CPEB4, SLC25A13, SLC1A2, CBX7, FMO4, DUSP10, RORA, ANGPTL1, ACADSB, ABAT, FAM76B, ZNF385B, GRAMD1C, MYO16, CDO1, COLEC11, A1CF, ACVR1C, SLC6A1, AC098831.4, SRD5A2,
KLKB1, AC013403.13, SLC25A30, WFIKKN2, BIVM, SPPL2A, CYP3A5, RP11-19N8.3, ACADL, IYD, CFHR2, CTD-3074O7.7, TSHZ1, BCKDHB, CBR4, F11, NAPEPLD, SP7, CHN2, COLEC10, DSG1, CFH, ZBTB10, ANTXR1, C1QTNF1,
NR5A2, PON1, C7, CAT, NIPAL1, MBLAC2, GC, AR, BMI1, GADD45B, HOOK1, AC011816.1, NNT, HNMT, AK3, RP11-413E1.2, BAAT, DHTKD1, PDE3B, CREBRF, OMD, C11orf96, GOLGA6A, C1R, GCFC2
